abnormal nitric oxide homeostasis
Mus musculus (genes given as human orthologs), Harmonizome dataset MPO Gene-Phenotype Associations

anomaly in the processes involved in the maintenance of an internal equilibrium of nitric oxide, a free radical gas and a potent vasodilator (Mammalian Phenotype Ontology, MP_0003957)

Link: http://www.informatics.jax.org/searches/Phat.cgi?id=MP:0003957
Set type: phenotype
Association: gene-phenotype associations from phenotyping studies of knockout mice
Measurement: association by various assays depending on phenotype

Genes (35):
IL18, DDAH1, CYBB, IL13RA1, ZFP36, APEX1, BMAL1, TICAM1, TYK2, ADIPOQ, IL10, ASL, HSPA1B, LBP, IFNG, ICAM1, HPRT1, CAV1, BCL3, HLA-G, PECAM1, SNTA1, CCR6, CCR1, P2RX4,
CD300LF, ARG1, TLR2, PRKCE, VDR, KCNA5, MB, CTNNB1, DUSP1, STAT1
